Organism: Homo sapiens
Source: Enrichr library GWAS Catalog 2025
Set type: genes mapped to variants associated with a trait
Resource: https://www.ebi.ac.uk/gwas

Genes (9):
GNG11 HCN4 KIAA1755 NDUFA11 NEO1 PPIL1 RGS6 SIPA1L1 SYT10

Gene list: HEART RATE VARIABILITY TRAITS (RMSSD)
